Gene set: CTCF_fibroblast of mammary gland_hg19_1
Species: Homo sapiens
Database: Harmonizome dataset ENCODE Transcription Factor Binding Site Profiles
Set type: transcription factor binding site profile
Association: gene-transcription factor binding site profile associations by binding of transcription factor near transcription start site of gene in cell line
Measurement: transcription factor DNA-binding by ChIP-seq

Genes (2164):
DUSP11, DMC1, DPYSL5, ARL3, LINC02908, CCDC66, CORO2B, COPZ2, FANCI, EIF1, GDPD3, DROSHA, GLIS2, FAM76A, COX7A2L, GHR, ARID5B, CCDC85B, ATF1, CARS1, CAPN15, FREM2, GANC, CLMB, GLTPD2,
CCBE1, CHEK2, ACTL6A, COTL1, TAFA3, FXYD7, ANKRD11, MTRES1, GLIS3, CEP85, GJA1, ATP6V1G1, CES4A, ESPN, FNDC5, ACBD4, CT45A1, ALDH1B1, C9orf40, FZD7, CLN3, COPB1, CRIP3, FTCDNL1, GINM1,
GNRHR2, NOP53, ALDH1L2, ARHGAP12, MISO1, EIF2S3, DICER1, ARPC3, CEACAM8, ATN1, FRMD4B, DPAGT1, CALCB, DIP2B, ALG8, DALRD3, ADPRM, GPALPP1, COG5, ASAP1-IT1, FOXJ3, FBXO41, ABHD14A-ACY1, ATP8B3, DAPK2,
CCDC83, CXorf38, FUT8, ELMOD2, FGF1, ARSK, GGNBP2, BOC, BCL2L12, CNNM1, CMKLR1, BICD2, EIF2B5, AKR1C2, DGAT1, BAIAP2L1, ATP5MG, GLRA1, CRLF3, PAK6-AS1, ATP7A, GALNT13, PIERCE1, BCL11B, FGGY,
GIPC3, BMPR1A, COPS8, CKLF-CMTM1, CISH, GPRC5B, FES, B4GALNT1, BTBD18, JAML, BLMH, FAM32A, DCTPP1, FIMP1, CAP1, C1RL-AS1, ADGRA2, CORO2A, CXCR5, DUSP10, C2CD5, ADSS2, ANKRD18A, DEPTOR, ARL2,
KNL1, CIART, DDX10, APBB2, CD22, CASD1, EVC2, BMF, TSPOAP1, EPHX1, KCNJ5-AS1, GPKOW, CAB39, CXorf58, FSBP, BATF2, UTP25, CCT3, CASP7, DOCK5, CHST7, YJU2, EPM2A, DDX18, CYTH4,
CLDN23, FNDC3A, ARHGAP24, FCSK, CDC42SE2, BICRA, EFCAB10, ATL3, AFP, ADAMTS14, GHRLOS, ATXN7L1, ADAM9, EML3, EIF4H, FSTL4, ATAD2, GABARAPL1, CRCP, DHX29, CADM1, GGCT, DUSP16, CERK, ARL15,
ADAM17, GDAP1L1, CHCT1, DOCK4, CMTM8, AASS, ABCD2, ARL6IP6, ALKBH8, AGTPBP1, GADD45G, CXCL2, COX11, DAZAP2, FAM53B, GEMIN6, HDHD5, CSK, DSN1, GRB2, GATB, COLCA1, CCDC42, GNAS-AS1, ADCY4,
EPHA4, COL9A2, ANP32E, INAVA, APOL5, APOA5, SACK1D, C2CD4A, DNAJC11, BUB3, C9orf163, ATP5MJ, FBXO9, EZH1, CCZ1, DNAJB2, ANKRD45, GGPS1, C4orf36, DPH1, CPE, DNTTIP1, FAM161A, ANTKMT, ESYT1,
FBXO32, DLG4, FAM227B, ANKRD52, APOO, FLJ25758, ECI1, ADIRF, EHD1, CD209, ARHGEF16, AP5M1, ELFN2, FAM194C, FANCL, ANG, EIF2B4, BEST4, ADSL, FKBP10, C9orf72, BNIP1, DDX6, BAG1, ADAMTS17,
CCDC144BP, DCLRE1C, CRYZ, BDH2, CDK14, ARHGEF2, BIK, CCDC71L, EPOR, EFR3B, FRG1, CST9, FOXN2, CLCN3, ANKMY1, GMFB, DNAAF9, ESR2, DCLRE1B, ASB8, CFL1P1, ALS2CL, CDC42EP2, CFAP90, EPHA5,
EIF4E, FAM184A, FBXL19-AS1, GGT7, ENTPD3-AS1, FRMD3, GARS1, ACKR3, C11orf16, ADRB3, GDAP2, COQ10B, ELOVL1, CLDN11, EIF2B2, ANKRD36B, BBS10, FBXO16, DPH6, EYA3, ACBD5, CSRP2, GGTA1P, DOLK, BASP1,
C1QBP, FUCA1, CENPO, BTN3A3, COPB2, GNA14, CRACR2A, EFNA4, BANK1, DIRC3, LRATD1, FNTA, DCAF13, BGN, CA13, ATP6V1D, CASTOR3P, CREB1, FBXO6, ASTL, C1orf220, FBXL7, ATPAF2, COL12A1, GDE1,
C1orf52, FGF16, NOPCHAP1, EPB42, FUBP1, FBXO43, MIR646HG, BACH2, CIAO1, EIF4EBP1, DDX47, EPHB6, DNASE1, EFCAB11, AMZ1, F2RL1, ANP32B, GFM1, FADS2, CTSA, AGBL3, DLX3, FBXO48, EXOC7, COL5A2,
AP3M2, COL16A1, GDPD1, CCDC63, CEP57L1, C2orf81, ANKS6, GRK2, FSIP2, EGLN1, CLNS1A, CEP43, CNOT6L, GCLM, FCHO2, ESCO1, FMOD, ELK4, ELMO1, CCDC87, BBS5, EPB41L4A, ARTN, CDCA4, BTN2A1,
BRF2, NCBP3, ADAMTS15, BPIFA2, C10orf88, EIF2A, CLDN1, ATP6V0E2, GPR108, GBX1, ECI2, GPR85, ARIH2OS, DUSP5, EXO1, AANAT, ACTR10, CIMIP6, CPVL, FLRT3, CEP20, COX14, CADPS, ASF1A, CHCHD2,
CHKB-CPT1B, ABCB10, GPRC5A, EWSAT1, CDC7, CFAP299, FAM177B, GJC1, COPZ1, CFAP126, GOLM1, CFAP69, AJAP1, C1R, CACHD1, BANF1, DDX27, FMN2, ARL2-SNX15, ERCC4, CCNP, ARPC1A, GPR142, EDN2, AP4M1,
EIF3I, CHKB, CCS, CIAO2A, DIRAS3, C1QC, BCAP29, BCAM, DDB1, AP3B1, CGB1, ACVR1C, CCNL1, CENPS-CORT, TLE5, FIG4, EFCAB13, BAG3, ARL4A, CCL1, AOX1, BLOC1S4, FKBP3, BAZ2A, DDX55,
ACP3, ATP6V1F, GPC6, CLEC12B, FNBP1, ATF4, BTG2, VSIR, ABHD14B, ANAPC2, FAM241A, CERS1, CENPM, CNTROB, DENND4B, ATAD2B, CA14, ODAD1, TIMCC, C5orf22, UQCC4, CPAP, CACNB3, CLASP2, ARHGAP4,
CHPT1, FIBIN, CCR5, FTSJ3, TENT5A, GMPPA, C17orf100, APOB, FAM216A, AXDND1, AAK1, COG3, EPN3, FABP6, ATP11C, COL6A4P1, ABCE1, TMEM267, GMIP, BRK1, DYNC1LI2, DIPK1A, CHP1, AZI2, ALKBH4,
C6orf89, GLMN, CSTF3, FAM171A2, CRBN, ABCA8, TLCD3B, DCAF5, DICER1-AS1, FRA10AC1, BAK1, SAXO5, ANGPTL4, ANAPC10, CYRIB, GALNT4, ADRA1D, EMC9, EPHB3, ENKD1, FEM1A, C1QL3, CYB5R4, EIF3F, EPCIP-AS1,
BLID, DNAJB14, FIGLA, ADGRL2, CIB1, GLRA2, ARHGEF12, CDC42BPB, CYBRD1, DSE, CDC42EP4, CCDC73, DMPK, FBXO47, EPC2, COL14A1, ASAP3, DNAJC6, CRB2, FAM149A, ACYP2, DOP1A, CCNT1, CDK11B, CHTOP,
CXCL5, CHD4, ANTXR1, DENND1A, CREB5, CNST, CALCRL, EIF2D, ERMARD, EPHA1, ERP29, ALK, CIB2, CD160, C1orf56, DYRK2, EIF1B, CREBRF, FBXL8, ATXN1, CCDC6, FAM229B, LRATD2, DNAAF2, GEM,
ARPC4-TTLL3, AKTIP, FSCN2, C4orf46, GGNBP1, ESAM, APBA1, DEFB132, CDK17, ETS2, FDPS, CGB2, DTD1, ENO1, AQP6, AKAP8L, COX6C, CARINH, MAIP1, FARS2, ATG16L1, ADM5, TASOR2, EPC1, GPER1,
HROB, CEACAM5, ARHGAP29, ATM, ADGRB3, ALG3, B3GALNT2, GDNF, CABLES2, ARRB2, FUBP3, C11orf24, AIRIM, DHRS4, GLRX2, ADRA1B, CYP27B1, CCT6A, CDKL4, CPSF3, ETV6, BCL11A, ACOT13, DENND2C, CCP110,
CAMTA2, CEACAM6, EID2B, EGFEM1P, CITED2, CHSY3, E4F1, ANKRD18DP, CCDC178, AEBP1, CDC37, FGF11, COQ2, FXN, NALF1, COL11A1, GNAT1, ACHE, FFAR1, ABHD4, ALG13, CCDC107, CMAHP, BMPR2, ADAM12,
ART4, CCNK, DRD1, TRAPPC14, CDIPT, CASP9, ANXA11, CATSPERT, CCDC88A, CNPY4, FOXL2, ASAH1, DDR2, FHL3, DAAM2, CRYBB2P1, CARM1, ESR1, AGRN, FAM89B, CKLF, ARMCX5, DNM1, CLDN2, RIPOR3,
RBIS, GPR37L1, DRD3, ACER3, B3GNT9, BDNF, FERMT2, AARS2, C2CD3, ARID2, INKA1, GGT6, FXR2, CTSO, GPR35, ADAMTS3, GPR173, CHCHD6, ELL, CCDC144A, API5, DTL, COX7B, AKAP1, ALG1L1P,
CHST11, CHEK1, BRMS1L, COQ10A, C3orf49, CCDC144NL, RIGI, GLP2R, FAM161B, TRMO, ARAF, ATXN7L3B, BICDL3P, ANKRD50, CDK5RAP3, AMDHD1, FIBCD1, CDRT15P3, C1QL1, CNOT11, CDV3, DYNC2H1, ELOF1, DPY19L2P3, ABHD18,
DIRAS2, CYB5D1, CCNA2, AXIN2, CACNG7, EIF3G, GLIPR1L1, CTTNBP2, GATAD2A, HYCC1, IFT38, FKBP11, CNPY1, DRC8, CCDC69, ANKRD19P, ATAD1, ATOH7, C20orf96, CBR4, CPT1C, APOD, EPB41L2, ERLIN2, FLOT2,
CAPSL, ADAMTS9, GAS2L1, CMPK1, DLL4, GNAS, AFF1, EPHA6, DGCR6, INKA2, AURKAIP1, ATP10D, CYREN, AVPI1, ATP9A, CISD2, CRY2, STUM, FLJ21408, ADNP, APOM, CHD9, ARHGEF7, APP, CDK8,
AKAP7, APH1B, G6PC3, FNDC8, FYTTD1, CARD6, CENPS, INSYN2B, CAMK4, ANGPT2, ADAMTS2, FLT3LG, AFAP1, CEMP1, CRADD, FHOD1, CPSF1, ARHGAP22, CATIP, CRK, CDKN2C, FYB2, GOT2, CDK3, BOLL,
CCDC97, FAF2, GIN1, CHRNE, FXYD5, CFL1, GPHN, EPHA2, FBXO33, AQR, ESPL1, CSF3, CAPN7, ALDH9A1, ALCAM, CAD, FAM171B, CHCHD4, CDC34, CCNB1IP1, ASB9P1, BIRC7, GON7, DDX21, CAPN1,
ADAM23, FBXO31, CFAP77, VCF2, BMPR1B, CDH4, BARHL2, CRY1, ALDH1A2, ETFB, DUSP12, CD300LB, CDC37L1, EOLA2, ABCA9, CCL8, GASK1B, FOSB, CFAP418, FBXW5, A2ML1, CEP350, ENPP1, BCO2, FANCF,
ARHGEF10L, ELL3, DUSP14, GAK, ELOVL4, CYP1B1, AK9, CSAD, ACBD6, GPS2, FMNL3, DRC2, GOLGA1, DYNLL2, MIR1915HG, ALG10B, BANF2, CFAP58, DARS2, ASPHD1, ACTL10, GAB2, ARL8B, CEACAM3, AFMID,
FDX1, MUCL3, FAM199X, ARMCX5-GPRASP2, ABHD3, ALG9, BIRC3, GCH1, EPDR1, CCNB2, FGF7, DEFB121, DEPP1, ATP6V0D1, CMC2, BACC1, CCDC127, ANKRD17, ARHGDIA, CD8A, GALNT15, GAB1, DBIL5P, EIF1AD, BCAS4,
CCER1, ATP8B2, DEAF1, ATP6V0E1, COL8A2, CNOT4, BAP1, ADAMTS1, CDC14A, CENPA, ANXA3, CEP120, DPF3, DTX4, C20orf203, COBLL1, CAPRIN2, COA1, COL26A1, COPS4, SPMIP4, DMD, ARFRP1, GAS1, EXOC5,
FUCA2, C1QL4, CEP76, MIGA1, GALNT2, DEF8, CAMKMT, CLGN, CFLAR-AS1, EXOSC4, MINDY2, DCTN1, ADAMTS7, CASC3, AKR1C1, CDC25B, LINC02870, CKS1B, CTCF, CALB2, CCR1, BPGM, CACYBP, CFAP210, GDPD5,
CCDC148, DCUN1D4, FAM220A, DEPDC1, ELOVL2, CALHM5, GGT8P, GDPGP1, FLJ45513, GOSR1, ELMO3, ABTB3, FJX1, CYP51A1, DUSP1, ASIC1, ADAMTS12, B3GNT2, GH2, ALDH7A1, ACOT7, FBXO42, GDF9, ATOSB, FOXS1,
ASB6, ACTR6, CFAP276, ATP5MC2, CHRM1, CHRNA1, CEP126, DPP3, GGTLC2, MRM2, CDS1, NALF2, GCLC, DEK, FLJ42393, CDH13, ADA, FAM193B, CDC42SE1, ALG5, DYSF, DAAM1, ENOSF1, FCHSD2, CEP152,
CIDEB, GAPVD1, GABRB1, ACAP3, DDOST, ABT1, FOXD2, EDAR, FGFBP3, FANCM, DECR1, BICRAL, FAM217B, CCND1, DPEP3, APBA3, APOBEC1, DPH7, AZGP1P1, APAF1, ARFIP1, CCDC18, COX6A1, COPE, DOK2,
TEDC1, FAM50B, ENTPD4, DHTKD1, ABHD5, GLCCI1, ESYT2, FADS1, GPR176, C12orf56, ADAM11, CXXC1, GGA1, CIRBP, ATP5MC3, GRAMD1C, ERBB3, CRMA, DDX60, BCAR3, AFG3L2, EPS8, ACCS, AP1S3, CEBPE,
GHITM, FICD, COX15, CTDSPL2, ESRRA, EIF5B, FAM156A, AP1AR, DLL3, CDH24, DUSP7, BTBD19, CCN1, CDC73, CRELD1, DAB2, CERS5, CD55, CTPS1, COL1A2, ACSL3, DDIT4, DVL1, FOXA1, GATA3,
AJM1, GAREM2, EIF4EBP3, ATXN7L2, BRAF, AHSA1, ACIN1, ENTPD6, CD274, FYN, GMPR, CREB3L1, ATP6V0A1, DPF2, CATSPER4, GPATCH4, ADSS1, AKR1B1, C11orf86, BOLA3, BEND3, CNOT8, FER, EGR1, VMA22,
ADPRS, BTBD17, CEP131, ARPC5L, CD6, EIF4ENIF1, C1orf174, COQ5, AOC2, ODR4, CSHL1, CBY3, CCDC88C, EVA1C, COXFA4L3, GPRASP2, ENOX1, CD58, EI24, BDKRB1, ABCD1, CFAP95, FAM133B, ARPC4, CCDC150,
DTWD1, BLOC1S5-TXNDC5, ASRGL1, EXD3, ANKRD9, GABRA5, ACADVL, PPP3CA-DT, ATP1B3, CA2, DUSP23, SNHG32, COL23A1, GLI3, ANO6, DDAH2, ARID5A, EPHB4, C18orf54, AGT, ANKRD6, GPR62, CAPZA2, CIROZ, EHD2,
GFER, C6orf141, GCG, ABCA15P, AKAP5, F5, EBF2, CEP70, DPP8, ADRA2B, DCTN6, ACADSB, EEIG2, ATP6V1A, ECE2, CDKN2B, EVI5L, BCL2L1, DHX35, DUS4L, CAMTA1, LINC03040, GOLIM4, GABBR2, GH1,
ELP3, GAD1, ARHGAP26, ARHGAP42, GLOD4, CDH22, GALNT16, GALNT10, CLCF1, AP5S1, CPNE3, FAM228A, GALNT14, DMTN, AVPR1A, ADGRG3, GARIN1A, AHCY, CD72, BAZ1B, FXYD3, CBLN2, GCHFR, DGKD, CHAF1A,
CYB5B, FBXL14, BRAT1, ADAM15, ATP7B, COL20A1, CD1B, COG1, GBA1LP, ARIH1, BARX2, GDF7, GLB1L3, ELAVL3, DCLK3, COX20, FERMT1, ASAP2, CENATAC, CT62, CWC27, CIZ1, CEACAM1, EDEM1, ATG13,
ATG101, DEF6, AK4, ANKRD30BL, FAM66B, CCDC39, ABCA1, CFAP68, ADAMTS8, DNPH1, XTBD1, AKIRIN2, BBS1, CD80, CCNT2, GLI1, FOXC1, BOD1L1, ALOX12P2, GOPC, EXPH5, ERICH6, OTULINL, ACOT2, CHSY1,
CCNL2, CFAP97, FHIP2A, FAM8A1, GPR22, ELN, CDC42BPG, FKBP7, AGAP2, GJC3, ARHGEF17, CFP, CPNE8, CCDC90B, DIPK2A, AQP7, AMPD3, ABHD17C, RAB5IF, ATCAY, FABP5, FITM2, GREB1, BBOX1, CLUL1,
CDC20B, DIAPH1, CHPF, BRCA1, CYB561D1, ECSIT, ERC1, EPB41L4B, LINC01621, CASP10, DUSP28, ARK2N, EID2, ELP6, AQP3, DUSP13B, ACSS2, ANXA4, FNTB, ERCC5, BAMBI, EPPIN-WFDC6, ERLIN1, ASF1B, ARRDC3,
LINC02902, CHST2, GID4, FOXL2NB, CEP95, CNTFR, DUSP18, ADPGK, AJUBA, FBXO17, ALKBH1, ERMP1, C19orf12, CSNK1A1, ARMC5, B3GNT5, GIMAP5, BLM, C15orf40, CBX4, BMP1, ELF4, FGFR1, C2orf66, DHX36,
CYP3A7, ABHD15, BLOC1S5, ATOSA, FAM222B, CBX6, CXCL3, DACT3, EXOSC8, CORO1C, CLDN6, CCDC175, CDK13, ADRM1, ABCA3, CDON, DENND6B, ATG2A, FIBP, CMIP, ADAM33, DUSP19, DCC, APOA1, CENPH,
CDRT7, CREM, BOLA3-DT, ENC1, AGMO, ARHGAP40, FGF8, ASGR1, CCZ1B, BCS1L, AAMDC, DHRS7, CHCHD5, ATF7IP, CALR, CFLAR, ECHDC2, CLPB, SMIM29, GEMIN4, WHRN, EEF2K, CLYBL, CREB3L4, DKK2,
DPY19L1, DYRK3, CDK2AP1, CECR3, GALNS, AFTPH, CTBP2, FAM86HP, CTU1, FIGN, CSTF2, ESRP1, CALM2, CELF3, BCRP2, BYSL, B3GALT6, ENO1-AS1, CDCA8, FRAT1, CEP135, GALNT11, AMPH, ANKRD10, GPATCH2,
ARPC5, CLOCK, AIP, NAXD, CUX1, CPNE4, CSDE1, GPHA2, CD164, CENPF, DUT, FRMD5, ERI2, BATF3, CCPG1, FRS2, GLIPR1L2, ELF3, BNIP2, ABTB2, DHFR, ANKRD18B, GDF11, FXR1, CNTNAP4,
CLIC6, CYLD, AKR1A1, ARF5, CD276, APOE, CDH11, ENDOG, FAF1, FZD8, EFNB1, CLEC11A, CTNNA2, CSNK1G1, CLTB, ANXA5, FAM20A, AGFG1, GLA, FAXC, FASN, CAB39L, FHIP1A, C1GALT1, BHLHE40,
ABCB7, APMAP, FAM151B, RETREG3, BECN1, FAT4, CDC42BPA, CTIF, CLCN2, CDK15, EPRS1, CSPP1, CCDC7, ACOT11, CTRL, DTWD2, DRC12, C17orf75, AAAS, BTC, BCL2, ACTR3, ANKRD42, BRD4, C16orf95,
AASDHPPT, CHMP5, DSEL, ARF3, CITED4, SPACDR, ANKRD39, LINC02875, C5orf34, CRIM1, DLC1, CYP20A1, CUTC, FAM107B, CBL, FLJ33534, COL21A1, CCDC86, AGO1, ERCC6, AMIGO2, AZIN1, TSLIG3C, GALNT12, GLIS1,
CTNNA3, DNAAF5, ZFTA, DMAC2L, SLIRP-OT1, DOC2GP, ACTRT3, APLF, LINC02872, B4GALT4, B3GAT2, GBE1, CFAP410, FLVCR1, CCNF, COL13A1, ARHGAP10, DPYSL3, FOXA2, CAMLG, VEGFD, COL5A1, EFNB2, INSYN2A, SGF29,
DEFB135, DENR, ETV1, ARG2, CDKN3, ANKIB1, DNAH12, COPS5, FHOD3, CHD2, ABR, CTR9, ADORA1, GATM, ARHGAP21, EVC, C2orf42, BTBD7, C16orf86, ANGPTL5, ABITRAM, CCL27, DEPDC1B, CEP57, EPHB2,
CASKIN1, COL8A1, ADAMTSL5, GPR156, TAFA2, AGPAT5, GGH, AMER1, BBS12, MYG1, EPO, CELF1, ATP5F1E, CETN4P, MINDY1, D2HGDH, BCL6B, DGKH, CDC45, CCSER2, DEMA1, FGFBP2, COG8, ABCA2, FNDC3B,
COL1A1, FAM225B, ADAM32, ALDH3A2, CPNE7, GPAT4, FAM167A, CDC23, ANXA2P2, CLU, FGF14-IT1, AKAP11, FRAS1, CCT2, CAPG, GALM, DELEC1, GAL3ST4, LINC02716, SOFU1, DCTN2, ADGRB2, CYSTM1, CXCL12, ETFDH,
FERMT3, CMSS1, DCAF15, C1S, GIGYF1, BACE1, ADGRA3, CASKIN2, GORASP2, FLVCR2, FAM107A, MIX23, ANKRD13B, C5orf15, DPP9, DMAC2, ANKRD53, ARMC12, CNIH1, CAMK2D, CLIP1, ALAD, COQ6, CHST13, GABPB2,
GPR137C, ALPL, FAM111A, CNNM2, GPR160, FDXACB1, REX1BD, FBL, CWF19L2, NHSL1-AS1, CIITA, ABCC4, BBS4, CRYBG1, ERP27, CASS4, DESI2, FAM78B, CCDC171, CELSR3, CNEP1R1, DGKA, CCR10, GPBP1L1, BTF3,
ARHGAP30, CD38, EGLN2, CLTA, AGBL5, BDP1, GPX8, DET1, FLNA, CILP, CXADR, GALT, GPR55, DDX23, DNAJC16, FGD6, TEX55, CTCFL, CHRNA5, ARHGAP20, CMTM2, EEF2, CASP3, EHD4, ALKBH2,
AKR7A2P1, ALOXE3, FLRT2, CRH, FRS3, GK5, CCDC184, CAPN5, ADCK1, CCDC149, ATP6V0CP3, EPN1, ACAD11, ATP6V0B, CSMD3, BMP2K, CDH23, CCDC38, CACNA1C, DEFB123, DAB2IP, ANKRD46, POFUT3, DYNLL1, ADAMTS5,
COL27A1, ARL6IP1, PGCKA1, C3orf18, CDX1, GOLPH3L, FAAP100, ARFGAP2, BICDL1, DDAH1, CTHRC1, EIF4A1, C1orf141, EXOSC6, EGR3, GPX1, EARS2, BCL2L13, CCDC180, DNAAF3, GNAI1, ATG16L2, CNNM3, COMTD1, TRIR,
ETV7, CCDC43, CDKN2B-AS1, ACOT12, CRNDE, FRAT2, GAB3, FNDC1, AMIGO3, RRM2, CPEB3, ZFTRAF1, EPPIN, DNM2, BRMS1, DNER, COMMD5, CASP8, FRMD6-AS1, DLK2, CYB5R1, CHMP4A, CDC40, DLEC1, BCLAF1,
CIMIP5, RAMAC, CSNK2A2, CDKN2A-AS1, CAGE1, E2F3, FBXO34, CENPN, C12orf42, CD300LG, FAT1, ELL2, BCAT1, ABI1, DLX2, BPI, GABRA2, AMDHD2, PCOTH, POU2AF3, ANGEL1, EIF2S1, AGO2, FOXA3, GOLM2,
GAREM1, CPED1, ACY1, ASIP, AGMAT, ACTR1A, GAL3ST3, CHRND, ACTB, ABCB6, BLOC1S3, CFAP20, BAZ2B, CHDH, BEND6, CNN3, FTSJ1, ELF5, CEBPB, ANKRD36, F10, ABHD14A, CPZ, FGF18, DAB1,
DDI2, BPTF, CASK, CATSPERD, DAPK3, CENPB, ALDH3B1, AAA1, CC2D2B, PKD1L1-AS1, ESS2, DUSP4, CDKN2A, ACTL8, FAM241B, FLVCR1-DT, DDX49, ATP2B4, EXOSC3, DAGLA, CDH3, LINC02913, DNLZ, CDH2, FAM76B,
CTXN1, GATA6, NKAPD1, FGF14, CCDC85A, DNAH7, COX8A, CRABP2, CDAN1, ALG10, EHD3, CDA, ABLIM3, ARHGEF40, BTG1, FUZ, DENND1C, C1QTNF1, AP1G2, CCDC24, DHX34, ARSB, FMC1, C8G, CD14,
ADAM30, FAM225A, MIDEAS, CREG2, GNPTAB, CARD9, COIL, EML5, BTN2A3P, CMPK2, LINC02210, C14orf119, BMPER, CDC42EP1, ARID4B, EGFLAM, FRMPD4, CAV1, ANGPTL2, CUL5, ZNF22-AS1, FCRL6, ADCK5, FAM221A, EPHB1,
CYP46A1, COMMD6, ARHGAP6, DENND3, ALDH16A1, EMP2, TMEM121B, ERVK13-1, FOXO1, CCNE2, FAM215A, CCNI2, GLCE, CCDC144CP, PHETA2, ADRA1A, CYB5A, CLEC14A, CREBZF, ANKAR, EHBP1L1, CEBPD, EXD1, FAM66D, ANO9,
CASTOR1, CBLL1, B3GLCT, ADGRE2, ALKBH5, ANKRD20A5P, DKK1, ABCC5, CNOT10, AP4B1, GATAD1, ASAP1, DDX3X, CDK9, ACTR3B, CYC1, ANO3, DAZAP1, DMXL2, FBXO7, ATL1, APOBEC3C, BLVRB, APOL2, CPS1-IT1,
GPX4, DDX5, GFM2, CDS2, C4orf33, BCR, GNG5, C3orf36, GINS4, FBXO11, CRKL, ANGPT1, TMEM266, GALK1, FLNB, CAAP1, ATMIN, ANKRD2, C12orf71, CACNA2D1, ARHGAP17, CADPS2, AP2A2, ATL2, FMO4,
CTTNBP2NL, CHD1L, ADAMTSL2, FBXO4, CCDC142, PRMT2IP, EPAS1, ABCC10, BBIP1, FANCC, VPS35L, COMMD2, COG2, C12orf57, ACRV1, CTSK, DHRS4-AS1, COPS7B, DNAJC17, CUTA, EXT2, ABCA17P, CLIC4, ADISSP, CLMP,
B2M, ACOT1, ARL6, ODAD3, GDF5, ALG11, DCTD, CERCAM, CYB561, GIPR, CACNA1S, CREB3L2, FST, EIF4E2, CEP162, GADD45B, CCDC59, ELFN1, GBA1, GPR161, CASP2, GFI1B, CFAP52, AP4E1, C1QB,
FIS1, CXorf66, CDADC1, CYTH3, FAM124A, FABP9, TCIM, ODAPH, ADAMTS9-AS2, CEMIP, ATXN7L3, ANKLE1, BRWD3, C1orf50, EDN1, FRK, ACP2, B3GALT4, LINC02389, EIF3J, ATP6V1G2, DKKL1, ARHGAP27, GPR3, CMTM3,
GAA, ABCD4, DHRS13, FKBP5, BANP, F2R, C1orf115, BRD8, EGR2, EFHD1, CLSPN, ASNSD1, AHCYL1, ASPA, GREB1L, CSNK1G2, FAHD2A, DNMBP, ACTR1B, DDX11, GLRX, GNPDA1, CDYL2, ARMCX6, ARL5C,
FLI1, GPRASP1, CDC20, ABCA5, ATP5F1D, CHAC2, DDHD1, EXOG, DIAPH2, FCN3, AKR1B15, FMO5, APOBEC3B, HYCC2, C1RL, CES3, EME2, DDX20, CATSPERG, ACSF2, ARMC2, FAM66C, ABCB8, F13B, DNMT3A,
FLJ36777, CHCHD10, CNTNAP1, C10orf95, FAM204A, CASP6, G3BP1, CCDC80, ATP5ME, DHRS4L1, BTD, ATXN3, AIPL1, CCDC81, FRY, GLUD2, ADAMTS16, FGF2, DDX46, ACOX1, FASTKD5, CDK5RAP1, DLEU1, GDF15, AADAT,
RTL8A, EMID1, TSLIG3A, FUNDC1, BHMT, STMP1, CARD8, POPDC1, POLR1G, C1orf54, CORIN, ADRA2A, CA11, CENPL, EOGT, ENOPH1, FRG1BP, CD82, BZW1, CCNDBP1, BRI3BP, AVIL, DAD1, ATXN1L, ARIH2,
GOLT1A, ARSJ, BIRC2, NIBAN2, GDF1, BOD1, EFEMP2, C21orf58, CUL4A, BHLHE41, FAM167B, ELMO2, BCAP31, ALKAL2, ERMN, COLEC12, CDC26, CYTL1, BIVM, ANXA2R, CDK11A, ARB2A, DHX8, CCDC124, CLPX,
TOGARAM1, EPB41L4A-AS1, AHSG, GPN3, CHUK, CHRNA3, CCN2, DNAJC22, COMMD7, FAM162A, DNPEP, CALB1, FAM201A, CXXC5
